Organism: Homo sapiens
Source: ChEA3 tissue library, fibroblast
Content: genes co-expressed with the factor in samples of this tissue

Co-expressed genes (300):
RP3-323B6.1, RP11-767C4.1, FSHB, RP11-432M8.12, KRT8P2, RP11-234B24.5, RP11-432M8.18, SLC39A12, PRAMEF8, CTD-2014N11.3, C1DP3, NUS1P2, DPP3P2, BRWD1P1, RP4-792G4.3, NPM1P28, RPS2P6, RP11-5O23.1, NRBF2P2, RP13-926M18.1, NUS1P3, POU1F1, PRELID3BP10, CHAD, HMGN2P10,
RPS15AP5, RP11-299H22.3, RPL18AP8, USP12PY, CFL1P4, AC007283.4, CBX1P3, SLC25A14P1, RP11-555H23.1, RP11-603B24.1, HS6ST1P1, PROS2P, CLEC2L, FAF2P1, SETP4, RSL24D1P1, PRR15L, MKRN4P, TRHR, DNAJB1P1, RPS7P4, EGLN1P1, ABCB10P3, RP4-785G19.2, RP11-444J21.2,
PCDH20, CSNK2A3, RP11-641C17.3, RP11-480O10.2, AC073150.6, GPRASP3P1, RPL7P34, HNRNPA1P46, KCNG2, KRT18P46, RPL13AP2, FGR, HSPA8P20, ATP5PBP2, ACTL6B, PTBP1P, SPINK6, CTB-95D12.1, SDHCP2, CGB2, AGR2, ENSAP2, RPL7AP73, CTBP2P6, RP11-3L10.3,
RP11-160C18.2, RP11-507K13.4, HNRNPA1P66, RP11-490G8.1, LRRC3B, RP11-286H14.4, EIF4A2P2, RP1-22N22.1, CPLX2, RPL36P2, RP11-674I16.2, RPL12P43, VDAC3P1, NF1P12, SNRPGP10, TSPYL6, TMEM179, RP11-39C10.1, RP11-486E2.1, GRAMD4P8, LYPD8, CTD-2013N17.1, RP11-115L11.1, RPL21P116, MYL6P1,
AC006026.9, GFRA2, RP11-685B14.1, RP11-29O13.1, POTEJ, RP1-102E24.9, SIX6, RPL10AP5, RP11-286N22.8, LL0XNC01-131B10.2, Z83313.1, RPL18AP16, GABRD, PRELID1P4, AP3B2, RP11-215A21.2, RPL12P18, HNRNPA1P53, MTND5P19, CTD-2033A16.2, RP11-99E15.3, RPL26P30, ENTPD2, WWP1P1, HNRNPKP5,
RP11-129H15.4, RP11-40H20.5, RPL12P40, AC004159.1, AGGF1P3, GM2AP1, POMC, ATP5F1AP3, PCDHAC2, EIF4BP8, EIF4EP3, UBBP3, AC064850.4, CTC-425K20.1, RP11-529H20.3, AC105342.1, BIRC8, NIPA2P4, RPSAP21, AC013470.6, CASP3P1, HSP90B2P, LHX2, SERTAD4BP, DRD2,
JAKMIP1, CTRB2, LRRTM3, LA16C-3G11.7, RP11-416N13.1, MEMO1P1, AC026369.1, EEF1A1P33, GJA4, RPL19P20, HSPD1P5, RPA2P3, TPM3P7, SEC63P2, ACTG1P21, RPL32P31, TUBB8, RP11-152C15.1, RPF2P1, F8A2, SUB1P2, PSMA6P4, RP11-1100L3.4, ELAVL4, RP11-163G10.2,
RPS27P27, PGAM1P6, CDC27P1, CICP17, RP11-488L18.1, RPL7P38, FOXO6, FTH1P16, RP11-466F5.9, RPL17P33, CTD-2299E8.1, RPL4P6, AC092066.6, DMRTA2, KHDRBS2, EEF1GP8, LHX3, CTAGE3P, RPS23P1, TTC4P1, AC022182.2, RP11-511B7.1, ZNF705A, RPL36AP13, RPL4P1,
RP11-568G20.2, RPSAP18, EEF1B2P2, TPM3P2, RP11-445P17.5, LYPD4, CELF3, RP11-293B20.2, FCGR2A, KASH5, RPL4P3, EIF4A2P4, XPOTP1, CNN2P12, RP11-144L1.8, C2orf78, NPM1P32, BEX5, RPL24P8, IQSEC3, RP11-641A6.5, EIF4BP3, RPRML, CCDC92B, NIFKP1,
ATP2B2, INHCAP, EEF1A1P31, BTBD7P1, WASF4P, ITPRIPL1, HMGB1P13, KRT18P2, KCNIP1, RPL30P4, CITED1, AC018804.6, RPS7P11, CTD-2349P21.1, SYT4, IBA57, RPS4XP16, AC005776.1, ZNF493, MYL12AP1, RP1-102G20.4, KLHL34, LRRC4C, MTATP8P2, CDC42P6,
PAX1, RSKR, SCN2B, CD226, KRT19P1, AC005229.7, NONOP2, UBBP4, EPN3, VDAC1P5, RPL4P4, NOG, RP4-791C19.1, KLHL30, KNG1, UBA52P6, HSPA8P11, ZNF280B, RP11-831H9.11, RP11-288C17.1, KRT18P33, MIX23, TLR7, ILF2P2, SBF1P1,
MTCO1P31, RP4-740C4.5, RP11-416L21.1, CASZ1, HNRNPA1P40, AMER3, OR7E126P, AC000367.1, MTRNR2L13, HDHD3, RP11-700P18.1, RP11-334E6.2, RP11-44M6.3, CYP51A1P2, AC073465.1, SCAND3, SLITRK1, AK6P1, TOB2P1, HSPA8P14, DUSP8P1, TNFRSF25, IL9RP3, GPC5, GABARAPL3

Transcription factor: NKX2-2 (NK2 homeobox 2)
